# Germ cell tumor

Organism: Homo sapiens
Source: DisGeNET, curated associations
Class: Neoplastic Process

Associated genes (15):
- POU5F1 (POU class 5 homeobox 1): score 0.40; CTD; 1 papers
- DMRT1 (doublesex and mab-3 related transcription factor 1): score 0.34; CTD; 1 papers
- KITLG (KIT ligand): score 0.33; CTD; 2 papers
- NANOG (Nanog homeobox): score 0.33; CTD; 1 papers
- GDF3 (growth differentiation factor 3): score 0.32; CTD; 1 papers
- DPPA3 (developmental pluripotency associated 3): score 0.31; CTD; 1 papers
- BUB1B (BUB1 mitotic checkpoint serine/threonine kinase B): score 0.30; CTD; 1 papers
- CD9 (CD9 molecule): score 0.30; CTD; 1 papers
- PHC1 (polyhomeotic homolog 1): score 0.30; CTD; 1 papers
- ERCC1 (ERCC excision repair 1, endonuclease non-catalytic subunit): score 0.30; CTD; 1 papers
- ERCC4 (ERCC excision repair 4, endonuclease catalytic subunit): score 0.30; CTD; 1 papers
- SCNN1A (sodium channel epithelial 1 subunit alpha): score 0.30; CTD; 1 papers
- SLC2A3 (solute carrier family 2 member 3): score 0.30; CTD; 1 papers
- TRIP13 (thyroid hormone receptor interactor 13): score 0.30; CTD; 1 papers
- ATF7IP (activating transcription factor 7 interacting protein): score 0.30; CTD; 1 papers

UMLS: C0205851
